nuclear replication fork
Homo sapiens, Harmonizome dataset GO Cellular Component Annotations 2015

The Y-shaped region of a nuclear replicating DNA molecule, resulting from the separation of the DNA strands and in which the synthesis of new strands takes place. Also includes associated protein complexes. (Gene Ontology, GO_0043596)

Link: http://amigo.geneontology.org/amigo/term/GO:0043596
Set type: cellular component

Genes (8):
SMARCA5, ZRANB3, BAZ1B, SMARCAD1, MMS22L, TONSL, PCNA, ZMIZ2
